Organism: Homo sapiens
Source: Harmonizome dataset GeneRIF Biological Term Annotations
Set type: biological term
Association: gene-biological term associations from literature-supported statements describing functions of genes
Measurement: association by literature curation

Genes (8):
- ABCB1 (ATP binding cassette subfamily B member 1)
- CDKN1A (cyclin dependent kinase inhibitor 1A)
- HDAC9 (histone deacetylase 9)
- TP53 (tumor protein p53)
- TNF (tumor necrosis factor)
- NNMT (nicotinamide N-methyltransferase)
- H2AX (H2A.X variant histone)
- HNF1B (HNF1 homeobox B)

Gene list: depsipeptide
A natural or synthetic compound having a sequence of amino and hydroxy carboxylic acid residues (usually alpha-amino and alpha-hydroxy acids), commonly but not necessarily regularly alternating. (Chemical Entities of Biological Interest Ontology, CHEBI_23643)
